Organism: Candida parapsilosis CDC317
Source: Gene Ontology annotations
Aspect: biological process
Evidence codes: IEA electronic annotation

Genes annotated directly (2):
- CDC28 (cyclin-dependent serine/threonine-protein kinase): acts upstream of or within, IEA
- CDH1 (Cdh1p): acts upstream of or within, IEA

GO term: mitotic G1 cell size control checkpoint signaling
A signal transduction process that contributes to a cell size control checkpoint during the G1/S transition of the cell cycle.
Identifier: GO:0031568
Synonyms: mitotic cell cycle G1/S transition size control checkpoint; mitotic G1 cell size control checkpoint
Parent terms: is a mitotic cell size control checkpoint signaling; is a negative regulation of G1/S transition of mitotic cell cycle
